# PTPRO

Organism: Homo sapiens
Source: Harmonizome dataset Pathway Commons Protein-Protein Interactions
Set type: interacting protein
Association: protein-protein associations from low-throughput or high-throughput protein-protein interaction data
Measurement: association by data aggregation

protein tyrosine phosphatase, receptor type, O. This gene encodes a member of the R3 subtype family of receptor-type protein tyrosine phosphatases. These proteins are localized to the apical surface of polarized cells and may have tissue-specific functions through activation of Src family kinases. This gene contains two distinct promoters, and alternatively spliced transcript variants encoding multiple isoforms have been observed. The encoded proteins may have multiple isoform-specific and tissue-specific functions, including the regulation of osteoclast production and activity, inhibition of cell proliferation and facilitation of apoptosis. This gene is a candidate tumor suppressor, and decreased expression of this gene has been observed in several types of cancer. [provided by RefSeq, May 2011] (NCBI Entrez Gene Database, 5800)

Genes (33):
- KIT (KIT proto-oncogene, receptor tyrosine kinase)
- GAB1 (GRB2 associated binding protein 1)
- KITLG (KIT ligand)
- EPOR (erythropoietin receptor)
- SYK (spleen associated tyrosine kinase)
- SPTA1 (spectrin alpha, erythrocytic 1)
- PDPK1 (3-phosphoinositide dependent protein kinase 1)
- VIL1 (villin 1)
- INSR (insulin receptor)
- MAPK3 (mitogen-activated protein kinase 3)
- DPYSL4 (dihydropyrimidinase like 4)
- YWHAZ (tyrosine 3-monooxygenase/tryptophan 5-monooxygenase activation protein zeta)
- PXN (paxillin)
- ACTG1 (actin gamma 1)
- CTNNB1 (catenin beta 1)
- CDH2 (cadherin 2)
- NTRK1 (neurotrophic receptor tyrosine kinase 1)
- PIM1 (Pim-1 proto-oncogene, serine/threonine kinase)
- DPPA4 (developmental pluripotency associated 4)
- SH3GL1 (SH3 domain containing GRB2 like 1, endophilin A2)
- NSF (N-ethylmaleimide sensitive factor, vesicle fusing ATPase)
- PDGFRB (platelet derived growth factor receptor beta)
- MET (MET proto-oncogene, receptor tyrosine kinase)
- TEK (TEK receptor tyrosine kinase)
- WAS (WASP actin nucleation promoting factor)
- APP (amyloid beta precursor protein)
- VCP (valosin containing protein)
- LCK (LCK proto-oncogene, Src family tyrosine kinase)
- CBL (Cbl proto-oncogene)
- ERBB2 (erb-b2 receptor tyrosine kinase 2)
- TEC (tec protein tyrosine kinase)
- SH3GL3 (SH3 domain containing GRB2 like 3, endophilin A3)
- CSK (C-terminal Src kinase)

Link: http://www.ncbi.nlm.nih.gov/gene/5800
